NELFA (negative elongation factor complex member A) (part 3 of 5)
Homo sapiens, GTRD 20.06

Method: at least one ChIP-seq meta-cluster of the factor in the promoter, -1000 to +100 bp from the transcription start site

Bound genes, continued:
PRDM15, DMXL2, ZNF41, ENSG00000248334, SNORA26, TADA2A, MEX3D, POLR2J3-UPK3BL2, ALAD, PURG, ENSG00000181222, DHX40, ALDH9A1, COP1, EXTL3-AS1, POLR3D, RBM25, PAWRP1, TUBG2, TARS1, EIF2B1, HOMER3, TYW2, METTL14, APLF,
NUDCD1, HOMEZ, CD63, FAN1, EEF1D, ZNF689, STX3, ATP13A3, DYRK1A, SLC9A3-OT1, ZNF277, LINC00933, PIN1, C2CD3, MED8, PLEKHG4, MAPK9, SLC25A1, BRF1, ENSG00000250938, SNORD26, ARFGAP2, OSBPL11, GTF2IP1, ZKSCAN8,
BCCIP, MTRR, TASP1, SIRAL1, CYTH2, ZFPL1, TMUB1, TES, AC010319.3, CYP51A1, GSPT1, ORC1, ATP5MC1, SGTA, GTF2F1, COLGALT2, NOTCH2NLA, TFPI, MAEA, PDE4A, TMEM267, LOC100422399, AC051619.6, HSD17B7, SMIM7,
UAP1L1, PSMF1, ZNF2, ENSG00000237298, PDS5A, HSPB6, RCC2, PLEKHA5, PCBD2, IFT74-AS1, APRT, RNMT, EZH1, UTP18, CIAO3, GALNT10, AC019349.1, AL672277.1, RBBP7, HLA-E, DBP, LRCH3, OCEL1, FKBP5, TMEM39A,
ENSG00000267740, MARK2, TBC1D8, IDH3G, FAM81A, ENSG00000144785, COX5A, GFUS, BCL7B, MAD2L1BP, HNRNPH2, ENSG00000214559, ENSG00000244300, RECQL, TMEM273, KLHL7, MYBBP1A, RAI14, FH, RAP1GAP, LIPT2-AS1, GAB2, ZNF316, MCM9, B9D1,
CDC20-DT, CARD8-AS1, CENPM, DYNLT3, C9orf85, FDX2, MIR5588, TECPR2, ANKRD46, AGFG2, HILPDA-AS1, SNORD49A, RAD52, SMG9, COA6, ENSG00000272762, IRF2BPL, SNHG16, TAS1R1, CORO6, TRIM4, ZNF710, ZNF799, ENSG00000224505, WWP1,
TTK, EFCAB13, ZNF112, ENSG00000234678, DNM2, TFAP4, PPP1R42, PTOV1, ENSG00000256632, ENSG00000268858, ZNRD2, MYC, GSPT2, MYH14, MIR5087, CPSF4, RAN, DNAH2, TFR2, HMGN3, FUBP3, LNX1-AS2, CRYBB2P1, KRABD3, PTPRJ,
SAMD4A, CYB5A, EIF2AK3, MANBAL, ENSG00000282278, MGAT5, TSPAN17, FMR1-AS1, HP1BP3, FAM193B, TMEM217, IZUMO1, MED28-DT, PDE8A, RILP, ANKRD31, PRPS2, DDX10, DENND6A-DT, RNU2-37P, ENSG00000229666, SNRPE, VWA1, RNF138, ELMO2,
AC022098.4, ENSG00000268266, VANGL1, FKBP9, PIAS2, UBE2E3, PLA2G6, MED29, MIR4734, GPR63, TENT5C-DT, LRP8, FBXO9, PTS, NPIPB2, POLR2E, LYPLAL1-DT, DIP2A, SHPRH, SEH1L, BLVRB, SLC35G2, REPS1, PER3, HYAL3,
MKNK2, MDK, JUNB, DBF4B, SLC30A3, GPATCH3, BRPF1, ENSG00000255339, FAM21EP, RNF213, AC011445.2, CHEK1, NECAP2, AC019254.1, GBA1, AC073046.1, SLC67A1, RPS6KA3, SERF2, MT-RNR1, LRRC37B, ACAA1, EPS15-AS1, DHX38, GPS1,
CDKN2D, SHLD1, PRMT2, WDR46, NAA15, INO80D, TOR1B, TTC39A, VAMP4, POLG, SLC37A1, C2, ENSG00000269580, EPC1-AS1, AL162171.1, TIMM10, SETD5, PRRC2B, TEAD3, EIF4E2, NYAP1, DBNL, SLC12A2-DT, ENSG00000283201, TSFM,
AC134349.1, LOC124903852, ENDOV, VASP, TRPC4AP, ENSG00000205794, EXOSC3, LOC105376944, BLOC1S2, PYCR1, RNA5SP146, HCCS-DT, ARFGEF2, PTPRA, C2CD5, EMC7, NOP56, UBL5, CENPN, ABCB10P3, AL162258.2, ENSG00000261349, BCR, ZNF284, CLTCL1,
CCDC93, TRAPPC13, CCT6P3, DYNLRB2, PIAS3, AC112907.1, CAPN1, MARK3, DHCR7, CMTM6, POP4, EXOC5, SSB, SPC25, TRAPPC5, RAB11FIP5, NIPSNAP2, ENSG00000258957, ENSG00000230899, FAM120B, DNAI1, IFT38, ZNF826P, SFMBT1, H1-2,
TRPV2, BBIP1, PRPF39-DT, MCU, ELF3, PSMB10, CKAP5, RBM41, C16orf95-DT, KHDRBS3, PCGF6, TTC12, SHOC2, PIK3IP1, SHISA5, EAF2, NAV2, H2BC21, TSNAX, RHBDL1, ENSG00000277444, PCBP1, LINC01126, SDC4, SEMA4F,
ZNF292, LSM10, RPL17, TTBK2, CDK5RAP1, NETO2, PWP1, MIR4487, PORCN-DT, KIF20A, ZNF554, CHMP1B, DAP-DT, ENSG00000251026, PIK3R1, ZNF518A, ACER3, TRIR, ENSG00000261002, LIX1L-AS1, AC024267.6, RND3, SOS2, TRAM1, BTBD8,
RASSF8-AS1, SLFN5, RN7SL346P, LPIN1, CUL1, GLS, AIMP1, AC004771.4, SEL1L3, RPS3A, CDK19, C20orf144, CASP8, DNAJC25-GNG10, RALGAPA2, TPM3, MAPRE2, RAD1, NBN, MORC3, CPT2, DEPDC4, ELL2, ENSG00000272081, ENSG00000163156,
ENSG00000254067, TIMM29, ENSG00000215154, ENSG00000272822, AP1M1, MTHFR, FUBP1, AC008641.1, NIF3L1, ST3GAL5, TRA2A, PLTP, HTRA2, ARID2, CNOT6L, IFT27, EIF4G3, MAP1S, TFPT, ZNF792, LINC01962, UFSP1, NLRP1, ZNF433, GAR1,
NOTCH1, NUCB2, MSX1, LTBP1, PEX7, TYW5, HCFC2, GRHL1, B4GAT1-DT, MTFR1, ENSG00000282827, MTARC1, AC006116.9, ZC3H8, ILRUN-AS1, CLSTN3, SKA2, VBP1, ENSG00000274086, AC134043.2, SHROOM3, SLC5A3, AMFR, ZNF747-DT, ICE2,
ZDHHC4, KLHL17, SIRT4, AP4M1, AGPAT1, SNX16, RABEPK, NT5C3B, TPM4, CORO7-PAM16, SCAMP3, ZNHIT6, ZNF34, EFHC1, AL135905.1, EIF2A, RPP40, TCF3, AC012150.1, ACADSB, BUB1B, PFN4, RN7SK, SNHG12, AGPAT5,
LRRC8C, INTS14, PGGHG, ENSG00000261029, ZNF326, DLG2, GSTCD, NOSIP, ERI1, LYSET, PPAN-P2RY11, AGPAT3, CRYZ, H2AC7, PPP1R10, MIR5188, RN7SL774P, ZNF671, ENSG00000258674, RNF214, ZFP90, ALDH1A1, ENSG00000260007, DUS4L, SH3BP5L,
ENSG00000273677, TMEM33, CHST14, SNORA24, FAM114A1, ABO, TLN2, BOLA3-DT, ZNF519, ACTMAP, EBPL, VCF1, FNBP1, ZFP36L1, ENSG00000251396, NCAPD3, ENSG00000272438, TLK1, LOC124904917, HEXB, CCDC83, SIAH2, PIDD1, FAM76B, LACTB,
CEP120, AC084211.1, CCDC57, SLC35A2, DMTN, MCRS1, ENSG00000267268, CRYBG3, SYCE3, HNRNPR, NOC3L, THUMPD2, DGAT2-DT, TMPO, ENSG00000270533, PNRC2, RBM4B, C1QTNF6, SNORA57, ENSG00000259080, LOC101929536, RPLP0, ESF1, ITM2B, MEPCE,
MYO1B, AL162311.3, STARD7, LIN37, ZDHHC5, MIR3153, ENSG00000224043, VRK3, WWC2-AS2, RPL17-C18orf32, SLF2, VPS13A, SMYD5, AC100778.2, PRIM1, PPIF, LIMA1, SUSD1, ENSG00000228323, GNL3, PTBP3, APOBEC3B, PTGES3L-AARSD1, ENSG00000228043, LUC7L,
PSAP, VDAC1, IFI6, LINC01128, GLRX3, CARNMT1, IQANK1, RNF5, AFF1, CFAP61, H3C13, NFATC3, HBE1, NFRKB, NEK2, TAB2, PRR3, AL023881.1, RAPGEF6, GATAD2A, ZFYVE9, UBE2G1, MAPKAPK5, BAK1, LHPP,
SLCO2B1, ENSG00000276116, CCNE1, ATF2, PPP3CA-DT, ENSG00000256566, VTRNA1-3, AC016738.1, EIF5A, SYT5, AVL9, KCNC3, CEP350, NCEH1, PPP3CC, NAA60, ENSG00000270069, NRIP1, LINC02175, MRPL27, CFAP70, DNAJC27, TRIM26, TICRR, DPAGT1,
CAND2, ROCK1P1, CDC27, ENSG00000244239, MYL6, ZMYM6, B4GALT3, ASAP2, RO60, FUT4, DZIP1L, ZNF408, GAS1, C2CD2, CCN1, PKN1, TAF6, KIZ, MEIOB, COMMD6, GATAD1, MIR762, ARPC1A, NPHP3, CCND1,
POLR2J2, KBTBD8, BICD1, ZBTB43, NEK3, TCEA1, SEC61G-DT, INKA2-AS1, PKMYT1, NR2C2AP, PCED1A, H2BC8, DUS2, STK36, C1GALT1C1, CEP152, AL691432.2, MFSD12, TAX1BP1, ENSG00000227685, SAR1A, IDH2, WDR18, DDX31, ARSK,
AMD1, ARMC2, SEC22B, RAD51AP2, TSPAN32, USP2, SRF, LERFS, KRABD5, SDAD1, CLASP2, KTI12, U95743.1, AC015912.3, BCAT2, AL357314.1, ENSG00000267334, PSEN2, PCDH9, DMAC2, MEF2C-AS1, LRP5L, SCMH1-DT, DOCK11, GCC2-AS1,
TRMT11, BSDC1, ANKMY2, MKKS, ZC2HC1A, AC135050.5, RUVBL1-AS1, HSPA4L, MORN5, ZMIZ1, H2BC18, MAPT, LBX2, ABHD13, PLEKHA4, CMAS, LNCTAM34A, PRDX4, RNF19A, HM13-AS1, AC004803.1, ZFAND2B, ENSG00000251445, MMS19, SYF2,
CMPK1, GRINA, MGAT2, NSUN5, ENSG00000235151, RWDD3-DT, FASTK, HYOU1, ZNF20, ADCK2, MORN4, RDM1, LOC101927702, ENSG00000260233, NRM, ESCO1, C8orf88, CRADD, CORO1B, TSLIG3C, AC068205.2, SCRN3, ETF1, C21orf58, POMP,
TTC14-DT, AGL, PHTF1, PRKRA, SP6, ARHGEF39, SNORD15A, RPS10-NUDT3, PRDX3, SLC39A9, IFRD1, RABGAP1, CRBN, H2AC15, FIBP, ENSG00000130703, PMEL, IQCH, GBF1, TOM1L2, RBM6, CELSR3, DLGAP4, TERC, NUP93,
CASP7, AC079305.3, UBIAD1, ENSG00000233806, FNDC3A, AC100778.3, ENSG00000237206, PGBD4, ASTN2, ATXN10, MYEOV, BATF, SLC25A14, ENSG00000167774, ENSG00000264668, ATP1B1, BCAP31, TTLL5, CMPK2, ORAI1, TAPT1, NT5C3A, SND1, ASPHD2, EEF1G,
POLQ, DPM1, FMC1, USP36, SNORA16A, ZNF44, KAT5, ARPC4-TTLL3, SUCLA2, ZFP91, AKAP8, TMEM35B, ADCY3, TMEM50B, XRRA1, MSL3, PHIP, TBL2, PRSS16, NACA, BLTP1, NOP10, FKTN, WDR48, TMCC2,
ZNF770, ENSG00000200084, TOB1-AS1, EML6, KCTD16, RNF121, STIMATE, TACC1, BSN, PSMG3-AS1, SNX12, AC006974.2, AL590787.1, PIP5K1C, TENT5A, RNU2-63P, CLDN7, RGS10, C11orf98, PACC1, TDP1, RAC1, AC093503.1, ARSJ, LYZ,
C19orf25, OGDHL, PGM2L1, ADAM10, PGLS-DT, ADGRE2, TUBA1B, AC073389.1, AL353708.1, SLC39A10, VPS37C, ABL1, H1-10, GPSM1, PALS2, FAM120AOS, CPNE3, PHF12, TSEN15, COG6, ZNF251, LOC124902108, ERCC5, NAA10, MAFG-AS1,
GID8, AC022007.1, TEX19, DISP2, PDCD2, ENSG00000266904, CHMP6, MRRF, PPP1R14A, CDKN2A, FBXL4, MBOAT2, ZSCAN5A-AS1, NOMO2, UPRT, ENSG00000263934, LOC102723324, C5orf22, ZNF264, THAP10, ZNF45, FDPS, ENSG00000267278, YPEL3-DT, AP006287.2,
BROX, ALDH3A2, FMC1-LUC7L2, RPA2, ENSG00000254929, ENSG00000229539, CHEK2, SLC25A23, CITED4, INCENP, ENSG00000264066, NET1, TRIM16, AUP1, ASB13, RNF103, C9orf72, AL161756.1, BLMH, ENSG00000283549, LINC01431, GPR180, SERINC3, GGCX, H2AC25,
RAB11FIP3, FBXW8, WWTR1, FZD5, LMAN2L, NME3, STAT6, ME2, ENSG00000270419, UBE2D4, UBALD1, FBXO33, PRKX, LINC01876, CDAN1, ADD1, CDC123, COMMD10, LINC00921, ANAPC1, VTA1, RHAG, APOL4, BORCS7, WWC2,
MALT1, TMEM41B, GARIN5A, WFDC3, DHFR2, UBAP2L, TRIP11, PPP1R8, EHBP1L1, AKAP1, ZFHX2, AC079949.1, ERI2, FARP2, CTDSP2, PGM3, MRPL32, C10orf143, DHFR, ENSG00000233483, ZNF8-ERVK3-1, RTCB, ITGB4, ENSG00000279579, ACKR2,
MPPE1, PXN, DEPDC1, RCBTB1, ZNF75A, PPP1R16B, AAMP, AL023806.1, AP005273.1, PAM, PGS1, ENSG00000214439, GGT7, VPS13B-DT, SGSM3, WDR83, HMOX2, STIM1, VTI1B, AC007405.3, PIK3AP1, CSKMT, GMPS, TTC4, FLNA,
LINC01097, PDHB, HIGD2A, NDUFA6-DT, ZNF384, WDR81, NRF1, ENO1-AS1, MCCC2, SACK1H, ENSG00000254678, RBMX, USE1, AC010198.1, ENSG00000180385, FAM76A, CRLF3, MT-TF, NSUN4, ERMARD, RHBDF2, MTX2, SLC25A3, MAVS, SNRPN,
NOMO3, AP000894.4, PRTG, MPLKIP, PNCK, ILKAP, SLC75A1, ENOX2, GUSBP11, ENSG00000276991, ENSG00000105889, TPX2, BET1L, TTC7A, CCDC71L, PTER, SSBP2, TRIM5, MED21, SNX29, ITFG2-AS1, ACVR2A, HES1, GNAI3, TRAPPC6B,
ENSG00000152926, CALD1, GATA1, ENSG00000196826, TMT1A, SAT2, TSPAN7, CRYL1, TNKS2, NAA80, JUND, BBLN, SNHG1, SNHG3, CUTALP, TRAPPC8, CIAO2B, AHNAK, RAF1, CARS1, CENPU, CCDC90B, ZNF419, TRUB1, TLCD1,
EIF4E, TMEM101, FBXO30, TMEM258, UBR4, PTRH2, DNAJC4, ZMAT3, NDUFB2-AS1, PLD2, RPL31, POLR2L, ARHGAP5, SLC27A4, ZNF546, ZDHHC12, DYNC2I1, SPATA24, CTC1, PDK1, DNAAF6, STX16, EMBP1, CD53, MED13,
CCDC138, NPHP3-AS1, IMPDH1, MTRF1L, FAM32A, SPATA2L, FUT1, GVQW3, KPNA5, LRRC8A, TMEM54, RPP21, ZDHHC7, KIF15, MPV17L2, TRA2B, DDX56, CLIC4, KIAA0753, CTDP1, PRKACB, HAUS4, ENSG00000244513, SF3B6, SPHK2,
MISO1, PATL1-DT, RASAL2-AS1, PINK1, PLEKHM1, LINC03009, ZNF594-DT, DAZAP2, UBE2L3, PIGB, CCDC148, WDR27, POLK, ENSG00000270876, MRI1, RING1, SLC30A9, KIT, ENSG00000275515, MAGEB1, BAIAP2L1, DYNC2I2, GDF11, POLR3K, MYRF,
RNASEH1-DT, ILK, DIP2B, HCN3, MANBA, MRPL48, C6orf52, MAN1B1, EHD1, RPL18, ZNF28, UMPS, AL358472.4, ATG14, SMG7, SRPK2, SURF4, STARD9, GIT2, C12orf76, SEL1L, HIKESHI, ENSG00000262099, SMARCAD1-DT, NEMP2-DT,
TRIM6-TRIM34, STXBP5-AS1, ZNF230, ENSG00000170919, ATG13, UBE2T, PMS1, UBXN2B, DYNC1I2, RPL10, ENSG00000179101, AURKA, DORIP1, HOXA11-AS, ZBED6, CTSZ, LNX2, FOXL2, VCF2, SECISBP2L, JTB, PLBD2, COG5, ZFPM2, ASTE1,
PACS1, SRGAP3, UBE2F, NABP2, HSCB, H2BC12, TAF6L, UBA1, MIA3, RRP8, ENSG00000206828, SEC11A, MINDY3, FBXO5, ORC5, FOXP4-AS1, RAB13, ENSG00000256028, COPG1, SLC15A4, ZNF225-AS1, REPIN1, SMAD2, LINC01273, PCSK9,
PIK3R3, MIDN, CRTC1, REL, CASD1, ARL11, NARS2, TAF10, RAB11A, ULBP1, PAXBP1-AS1, RNF38, ENSG00000274874, CLDN12, STMN3, LINC00339, MAGOH, C19orf48P, IDUA, KCTD13, RPL36A, VMA12, UFD1-AS1, RBM48, TMEM230,
ENSG00000275613, CD70, MTRF1, STK32C, AL137856.1, MSANTD2-AS1, DNASE1, RHOG, TIMM50, ZGPAT, FGFRL1, RPL36, BRI3BP, PPM1E, KRT18, GET4, RETSAT, FBLN1, PACSIN2, TKT, ENSG00000281501, SUCO, RLF, NME1-NME2, ENSG00000273129,
COPZ1, SPCS3-AS1, AP001437.1, AK2, MRFAP1L1, GCHFR, AC096649.1, RNU6-9, PODNL1, RAB1B, PRKAR1A, STAG3L4, MINDY4, SNX9, ENO1, PPIL3, LRRC59, NUP35, MINPP1, DCP2, AIFM1, ENSG00000225138, KBTBD7, ZNF217, SLC29A4,
ABHD14B, LEPR, SNX10, CDHR3, ZNF83, EMC2, AGPAT4, NUP160, CWF19L2, EEF1A1, HMGN1, SH3BGR, CETN3, ENSG00000227775, PPP2CA, UBE2Q2P1, RPL26L1-AS1, RNF103-CHMP3, ENSG00000260219, AC008825.1, EP300-AS1, ENSG00000259687, HSD11B2, HADH, CMTM3,
UBXN4, HTT, RABGAP1L-DT, SGPL1, TRIM65, BFAR, MIR34AHG, ITGA6, SNRPF, ZFP82, ENSG00000111780, IRF7, TRMT13, ENSG00000226386, NRGN, CYB5D1, COPA, MBD2, TRMT5, DARS2, ANAPC2, ENSG00000266950, TMEM132D-AS1, UXT-AS1, NUDT21,
BBS12, VWA8, TMEM126A, ZEB1-AS1, IRS2, KCTD21-AS1, GPHN, HSDL1, LIMD1, HAND2, PRKRIP1, EEPD1, USF2, ENSG00000215067, UPP1, UHRF1, PAX9, LRRIQ3, ENSG00000224616, CDK17, TRMT1L, VSIG10L, GNL2, CASC3, SPCS3,
LOC101929408, CDC42EP2, UBAC2, SLC25A44, TMEM65, KTN1, ARF6, ENSG00000268107, AMN1-AS1, AURKAIP1, ENSG00000224988, RAB20, RPP38-DT, EFTUD2, LRR1, ENSG00000277142, GPCPD1, RPTOR, KATNAL2, JARID2, ELMOD2, ENSG00000260992, EIF2AK1, NUDT3, NHERF2,
PSMB3, PDP2, NDRG1, TRIO, STX10, ZNF8, LRRC37A6P, EIF4EBP2, AL109945.1, SLC45A4, PYGB, ABHD17A, CKAP2, SNX22, CBY1, TMEM184B, ZNF302, NDUFA10, TSG101, TUBA4A, FUZ, ATP13A1, ENSG00000248121, CBX6, SYPL1,
LIPG, BLOC1S5-TXNDC5, BPHL, LINC01524, ENSG00000270316, MORF4L1, SGPP1, ZNF596, DHX16, PHTF2, TMEM8B, PMVK, F11-AS1, RRN3P1, ENSG00000259467, MIB2, ENSG00000250222, CARHSP1, GNAI2, PLS1, ILF3-DT, WDFY2, IRX3, DNAJA1, RAPH1,
CBX8, PPM1K-DT, MAGIX, USP6NL, SGO1, SSC4D, SNHG17, SNX17, TMOD3, FBXO25, ENSG00000271002, ATP5PD, MLLT10, ENSG00000283138, HAP1, ENSG00000242759, NUF2, C10orf88B, C9orf43, SUGP2, BICRA, ENSG00000273796, ENSG00000267477, ENSG00000224418, ENSG00000263627,
SEPTIN1, INTS6, NR1D2, ABCA11P, SASS6, BLOC1S5, USP4, MAN1A1, CSNK1E, ENSG00000198948, SHKBP1, NBR1, ENSG00000267858, NRDE2, PLIN5, ILF3, LINC01635, NOL6, CCDC61, NPM3, KIF27, GEMIN6, COG7, PAXIP1-DT, PFKFB3,
NOM1, N4BP2L2, REEP3, ZNF8-DT, PFDN5, DLGAP1-AS6, LOC105370532, GLYR1, RN7SL634P, APOM, SLC2A10, NANP, UBE2M, GTF2IRD1, TSC22D3, STK4-DT, FTSJ3, HDAC10, C1orf52, NDUFAF8, LCLAT1, AC091965.1, USP44, WDR5B, ENSG00000225422,
NAA30, SUPV3L1, AP3M2, RNF26, HIPK1-AS1, TWF2, SERGEF, MST1R, ENSG00000255139, ENSG00000273217, TXNIP, RNF167, IRAK2, GLUD1P2, KAT7, ENSG00000226435, ITPKA, CKMT2-AS1, OXLD1, ENSG00000272741, RPL13, NPEPPSP1, NDUFS3, WTAP, SSH1,
NIN, ZMAT5, EXO1, ATP1B2, ZFAND3-DT, AL034428.1, FBH1, NUDT16, NPAS1, RHOB, UTP25, C9, TMEM41A, SLC38A6, H2AC4, AC016700.3, SPART, KLF4, ENSG00000273155, GPAA1, EEF1AKMT1, TOB2, ENSG00000234350, METTL9, MRPS6,
ARFIP2, TAF1D, OCIAD1, NUP58, ENSG00000258311, ENSG00000261595, BX284668.6, H2BC17, HIBCH, RRAS2, ZNF507, PPA2, PLXNB2, ALG14, ENSG00000250644, AP3S2, NTAQ1, ENSG00000280129, TXN, ZNF527, MIR4733, ENSG00000263620, DNM3, ULK1, ZNF669,
SMPD2, LINC03011, CLPX, PRMT3, STEEP1, OSBPL7, ENSG00000279809, MAPKAPK5-AS1, NDUFB7, ENSG00000270024, JOSD2, ZNF558, IFT80, SH3GL1, TOR4A, PPP1R12C, RAB23, WDR36, TOE1, OPRL1, NMT2, C17orf67, CTB-1I21.1, VPS26A, AC004832.4,
MIR5695, CEBPZOS, PPM1G, ENSG00000258256, DHX15, TM2D3, GDF9, LTN1, GOLGA4-AS1, RHCE, DTD2, AHSA2P, TP53I3, ANXA2, GABBR1, NCOA6, ENSG00000280340, POLDIP2, NABP1, DCTD, SYT10, PDPR, ZNF146, GANAB, MKNK1,
DPM3, GLE1, GPS2, AZIN1, GLRX, CWF19L1, MANEA, TNFRSF10A, ENSG00000267001, TNIP2, RAB11B, APOBEC3C, EXTL2, COMMD8, ZNF138, WDR3, ENSG00000282381, ACOT8, ABHD14A-ACY1, HYMAI, CORO7, MIR3199-2, PDHA1, HSD17B10, PCYOX1L,
BDKRB2, RASSF1, AP3B2, CEP97, SRA1, PPP6C, CDK6, RPS18, RNF24, NMNAT3, P2RX1, LINC02609, ZSWIM4, LOC101928087, OTUD6B, THRAP3, AC103952.1, YWHAH, MVB12A, PIGT, COBLL1, DCTN3, FOXJ3, CDC26, RNF13,
ENSG00000255439, ZNF595, MCRIP2, LOC100419318, MAP2K1, CAMK2G, EMC3, SERINC1, DNAI4, LBH, NDUFAF4, PABIR2, HPS1, CPAP, MEGF8, LYPLA2, ENSG00000237301, KCNG3, FZD3, MTURN, NUS1, AC136475.3, RANGRF, ENSG00000215447, VPS4B,
JARID2-AS1, DPY19L2P3, THOP1, ENSG00000282836, MESD, CREB3L4, AIMP2, ZNF222, UBR2, PNMA8A, CYLD, ENSG00000230955, LMO4, CSE1L-DT, CCDC97, RFX1, RNA5SP283, ENSG00000226944, ZNF273, NEK11, GPR137, TERF1, ENSG00000279988, ENSG00000278952, RANGAP1,
LSM6, ZBTB38, ZCCHC17, DNAJC10, HIF1AN, UBE2G2, DCXR, ZSWIM9, YJU2, IKZF1, METAP2, RMDN1, ESD, AL136301.1, RAD21, DCUN1D5, TUBA1A, AL354919.2, ENSG00000272853, SAMSN1, ZBTB35, TBC1D24, EDEM1, ENSG00000264920, ERRFI1,
SLC2A9, CACFD1, LINC02577, PPP1R14B, TXNDC12, BAG5, H2BC16P, RELA, CBX2, BICD2, LARP4B-DT, GPBP1, RNF113A, EHBP1, MTERF3, LPCAT4, LOC730098, AC007029.1, HERPUD2, TNS2-AS1, CNEP1R1, GMFG, VIM-AS1, TRIM8, SNORD43,
TPRN, HMGXB3, SNX14, RBIS, HNRNPF, AL356652.1, PXMP2, ESYT2, ZDHHC2, TRIP12, ASAP1, MBTPS2, MAPK8IP3, PDAP1, PITPNM1, FAM149B1, DET1, TARS2, MICOS10-DT, DENR, MED4, BNIP3L, EIF3H, MIF4GD, ALG10B,
AC114489.1, FOSB, NDUFAF2, ZNF391, TSLIG2, HADHB, ZNF778-DT, CCDC88B, CD81, XRCC5, SMIM26, HS1BP3, DDX5, ENSG00000258881, DDX25, ENSG00000240063, SKI, ENSG00000253390, CEP85, LOC101929566, PREPL, RANBP3, CAMKK2, NKTR, SNAI2,
ARHGDIA, MXI1, ZNF497, P2RY6, VPS16, ZNF525, PIBF1, BTG3, SMARCC2, NRARP, ATP6V0A1, MRPL11, PRRC1, KDM1A, PPP2R3C, ENSG00000120709, ZNF697, DDB1, LOC124904642, DPP7, PEX11A, CLASRP, PELP1-DT, KCTD7, AC139530.1,
CXorf58, PRC1, ENSG00000254635, FABP5P3, CUL5, CFAP20, LYRM2, WBP4, NXF1, FUNDC2, ENSG00000236153, MPC1, LOC124902923, CHCHD5, NSMCE3, OPN3, RABIF, CHCHD7, ENSG00000234685, NDUFS2, OTULIN, HGH1, ENSG00000239569, PLEKHA8, RPS27,
DOCK2, INTS8, ENSG00000274647, DCTN4, PDLIM1, AC008115.1, STARD6, SLC35F2, SERAC1, AC005537.1, RNF149, MTCP1, PRKCQ, SURF1, METTL1, SNX2, KITLG, PPFIA1, PPP2R3B, HSPG2, HSD3B7, NEDD9, PHKA1, MDN1, ARL4A,
CCDC88C-DT, KLHL32, L3MBTL1, COPG2, DNAAF19, COMMD3, CCDC121, ICA1, MED27, ZNF599, BSN-DT, MLYCD, LINC02817, RPLP1, ZFTRAF1, ORC3, SNORD12C, ZNF346, PAIP2, ENSG00000229766, SYS1-DBNDD2, GOT1-DT, AMZ2P1, WEE1, AC120498.9,
LOC101929609, SLC4A2, NUP133, TRIP4, NOP2, ZBED5, DEF8, NFKBID, FBXL6, FRMD8, CD19, CDNF, TIPE1, AC083843.2, P3H1, TGFBR1, COX10, GLUL, HNRNPUL1, ZNF501, SMPD4BP, SPINDOC, OMA1, GNPNAT1, CDC5L,
PNP, TPRG1L, HEXIM2, RANBP10, TRAF6, RSL1D1, PIK3R2, TMEM191C, LITATS1, RAE1, REEP5, DHRS4L2, STYX, TRIM36, ANO6, COX7A2, ENSG00000232104, RAB26, ZNF445, AC131235.3, ENSG00000254333, EWSR1, EME1, FEM1B, SRPRA,
RNF146, DDX52, HNRNPDL, CTNNAL1, SYNJ2BP-COX16, BACC1, ATG4B, ENSG00000272172, FO704657.1, LINC02569, FAM151B-DT, ENSG00000269755, PRMT9, SF3B5, DUT, IL23A, MRPS33, RNF34, PES1, ZC3H14, NLRP14, STK11, RRP7A, VPS8, NRL,
PPDPF, LARP4B, NSUN3, CFAP52, PIAS4, ATP5IF1, RPL7A, RPL26L1, PCYOX1, SDHAP2, C1D, TEX2, CBX3, EMG1-1, AC069213.1, LOC105373888, NDUFB1, GLTP, ENSG00000246889, AL021878.2, RAB7A, RRAGC-DT, AL392046.1, SLC25A37, NDUFA11,
TRAPPC11, PIP4P1, EIF1, DXO, PPP2R5C, MALSU1, AOPEP, RXYLT1, SNAP47, SENP5, COQ10A, ZNF512, POLR2M, SRD5A1, SKP2, ATAD3A, CHMP2B, USP8, ZNF230-DT, ERCC2, SLC31A2, NBPF12, TNFRSF10D, ACOT7, EML3,
PARD6A, ENSG00000260774, ENSG00000279368, CYCS, PTPRS, ABHD5, AC127024.2, UNC119, ATOSA, MAP4, MOB1A, ACAT2, THAP3, CERK, RTRAF, PIWIL4, ING2, MYO9B, PFN1, AC016773.1, SLC39A14, XXYLT1, ENSG00000255992, KHDRBS1, INKA2,
NDUFB6, CCDC107, ABHD4, ENSG00000267002, GRAMD1A, BST2, PRPS1, USP2-AS1, ZNF337, GON4L, KDM1B, SRR, ENSG00000256591, MSANTD3, AC074212.1, SMG7-AS1, ITGB1-DT, ATL1, CETN2, ENSG00000227671, TAT-AS1, MAPKAP1, SMG5, JAM3, AC009086.2,
G6PC3, ZNF181, SIPA1L1, RAB18, RBKS, PER2, SDHAF2, RELCH, ZBTB9, USP42, AC015871.4, SNAI3-AS1, PCNX4, EHHADH, ENSG00000224467, HSBP1, OSMR, ERICH1, ANKRD34A, ZP3, CENPA, USHBP1, AC100835.1, ENSG00000267552, CATSPERD,
ENSG00000268163, KANSL1-AS1, CAPN10-DT, RBM39, BCL9, SNHG33, AC008750.5, MPHOSPH9, MT-ND1, ZNF730, DEDD, CLP1, RN7SL181P, UIMC1, EBNA1BP2, GARS1, LOC100288637, DNAAF9, AP4S1, PPP1R14C, UVSSA, MIR3189, TANK, MIR3188, ZNF486,
NBPF1, ENSG00000223799, GAREM1, LINC00467, DCLRE1C, ZKSCAN5, REST, ANTXR1, H4C8, ZNRF3, TSNARE1, AC130343.2, UQCRB, ENSG00000248215, TRAIP, SLC41A2, HERPUD1, RASSF3, RTN2, SHQ1, OSTF1, PMPCA, DHRS11, IFI16, PRICKLE3,
ATG3, KHK, SNHG31, MGAT3, AMPD3, CHRNA5, ENTPD1-AS1, ZZZ3, RPS6KA4, ENSG00000279601, ZNF584, SPATA2, CCNI, ZNF607, ZWINT, FRS3, GOLGA5, EML2-AS1, CDC25C, CCDC59, PVT1, CNOT10, DAPK1, IFI35, PPP1R3F,
JMJD4, ABCA17P, AL137060.3, SAMM50, ZCWPW1, ENSG00000232725, SELENOW, TBX3, ADAM15, INTS6L-AS1, MED18, AC087190.2, USP38, WDR59, WDR5B-DT, LOC124903629, LONRF1, S100A13, FIGN, CIMIP6, HDAC4-AS1, GGA2, IL6ST, CXCR4, RNU2-17P,
MAGEA8, KDM6B, IP6K2, ETFBKMT, PHKG2, PDS5B, ZBTB7B, RHBDD1, TXNDC15, ENSG00000225513, CSNK1D, RAD23B, E2F1, LOC124905119, UCHL3, ZNF630, AC012368.1, ENSG00000258728, SIK3, RAB3A, ISOC1, GMDS-DT, FERRY3, ST8SIA6-AS1, ENSG00000244879,
SNRK, ANKRD27, SNORD45C, FRG1JP, ENSG00000260285, ENSG00000258186, TCF19, AKR7A2, HAUS3, LRSAM1, ENSG00000223745, PITX1, AAGAB, RALGAPA1, SSH2, MOB3B, PCK2, SCOC, TCEAL8, CTSF, TAP2, AC073314.1, ART5, KCNG1, CEP192P1,
TWNK, ATOX1, DDX59-AS1, ENSG00000271576, IRF2BP1, CDC37L1-DT, SMAD3, MAFK, OXA1L, GINS1, FICD, AKAP7, AJUBA, YIPF3, POLA1, CDV3, C14orf39, HDAC4, WNK4, PSIP1, ZNF30, AL138966.2, KIDINS220, GRK5, RPS15,
AC067750.1, NCOA4, OPTN, MRPS27, LRRC63, MEF2D, AC245014.3, SCO1, ENSG00000280367, LPL, FBXO24, TAF3, MOCS3, RRBP1, STOML1, CDC42EP3, TMED10, SEC61A1, DDIAS, ERCC8, SEPTIN8, WSB1, M1AP, TMEM175, CEBPB-AS1,
SMIM20, ENTPD3-AS1, PHETA1, NUDT4, ARHGAP31-AS1, STX12, UBLCP1, DNPH1, FUCA2, KDM5B, TIGD4, USP49, CHD7, POLD4, HSP90B1, NR2F2-AS1, ENSG00000272192, SMIM10, CPT1A, SPTBN4, GADD45G, PISD, CBARP, C22orf46P, SELENOOLP,
AC078802.1, E2F8, RPL34, DCUN1D3, AC007881.3, TESK1, BCOR, CRY2, MIR193A, KHDC1, Z93930.2, ENSG00000231304, KPNA3, MED15, OCRL, MRTO4, KIFC2, UBL4A, ETAA1, CAAP1, RPL27A, SETMAR, NAA35, ZNF850-DT, WDTC1,
ENSG00000261427, CEP83-DT, KANTR, BAZ1B, URI1, MON1B, POMT1, KALRN, MCL1, LINC01169, MRPL46, SMC5, KRCC1, AC015574.1, TMEM154, ENSG00000272969, RAP2A, ZNF653, MIMS2, CCNG1, MOB1B, POLR3A, HYAL1, ZNF566, ARID1B,
ENSG00000230641, FUNDC1, VARS1, CHD9NB, TBC1D4, C15orf61, ENSG00000272721, FAM111A-DT, EDARADD, ANLN, LINC01629, DNAJC19, LDLRAD3, ENSG00000228265, ZBTB44, NDUFAF7, STAT5A, WHRN, RSU1, NOXA1, AC015849.2, KMT5C, ARAP1, SARS2, ERLIN1,
ABCA3, MYADM, LEPROTL1, PTPDC1, DPM2, CEP250, GOLT1B, NIBAN3, ZNF219, CAST, UTP15, RBMXL1, PCGF5, ARMC7, CEP70, POFUT1, LINC02901, ZNF480, PXT1, STT3A, AL590714.1, TRIM3, FOXP2, TPI1, ABCC10,
INO80B, ACD, TNPO3, ZNF668, LRRCC1, RMP24, SFT2D2, MCTS2, MOSMO, TAB3, RGS9BP, RAB22A, ARL6IP6, FKBPL, STEAP3, RGMB-AS1, ENSG00000233836, ALDH6A1, PRAF2, PRH1-PRR4, FAM78B, NSMF, LENEP, MAGED1, ENSG00000240429,
ENSG00000225098, SRRM5, SH3YL1, AC007834.1, MBIP, HOXB-AS1, ARHGAP26, AC069185.1, PANX1, CCDC8, AC010327.5, ZNF212, PRKAG1, CASP2, ABCB8, KDM7A, ZBTB45, B4GALNT4, H2BC13, ALDH18A1, AC145285.3, AC007250.1, GLIPR2, TPCN2, PCNX1,
ENSG00000248275, ZNF214, TMEM161B-DT, COMMD1, BCL7C, OSGIN1, MRPL52, DNAJC28, METTL26, OBI1, ZSWIM3, GMPPA, NPRL2, OSBP2, ENSG00000224063, TEDC2, CACTIN-AS1, ENSG00000255663, GRK4, ENSG00000205464, CLBA1, MAF1, HSPA2-AS1, ENSG00000269107, ABHD17B,
PTGR1, SULT1A1, ZNF787, FZD9, ECD, ENSG00000260742, RASIP1, PRPF39, DHODH, ZNF540, SPART-AS1, MRPS5, SRBD1, GRB10, BCKDK, SCN1B, LINC01585, RPN2, DPF2, PEX11G, STIP1, ZDHHC8, LRRC36, UBQLN2, AC118553.1,
CEBPG, BBS2, CARHSP1-DT, ENSG00000273537, PCAT7, CYC1, CCZ1P1, TMEM198B, KIF9, MISP3, LINC01347, PIK3CB, ZDHHC3, INO80, AP3M1, ZNF37BP, CCNQ, MAP3K9-DT, HSPA12A, ANAPC13, EXPH5, LAMB1, TIPARP, ARRDC3-AS1, FANCE,
BAP1, RNVU1-27, SMIM15, XPR1, RWDD2B, SNRPG, UQCRFS1-DT, PNPLA6, ENSG00000230258, HEATR5A-DT, TRAPPC1, IFIH1, APH1B, ENSG00000228274, PRP4K, MMD, RGS19, OTULIN-DT, ZNF324B, AP000640.1, RSAD1, SMG1P3, NAT9, MIR4470, RNFT2,
DENND3, ENSG00000256030, UBQLN1, TECR, ENSG00000268744, TRAM2, BTF3L4, SF3B2, PCBP1-AS1, NFKB1, PSMC3IP, CA8, CLDND2, MED19, HECTD3, ERBIN, AC021016.3, SARNP, ENSG00000269749, PSMG3, MRPL49, PALB2, PODXL2, KEL, FAM218A,
CHMP3, AC015631.1, RAD54B, NEK6, SNHG5, BRWD3, POLD2, NHEJ1, ENSG00000267261, G6PD, TARS3, YIPF4, SNURF, MARCHF6-DT, UFM1, GLB1, DDX46, AC006238.1, AFG2B, MSL3P1, ZDHHC24, ENSG00000251003, SENP3, CTBP1, NUP43,
BMERB1, STIL, DTWD1, MT-RNR2, TRIM16L, LINC02583, DKFZP434A062, C9orf40, AURKB, PDSS1, RPA1, P2RX6, RCN1, ARHGAP25, AC103591.3, MSANTD2, ENSG00000257921, UGCG, ENSG00000257155, MTA1-DT, CDC34, SH2D2A, LINC01623, DLX2-DT, CDK10,
PPP1R11, KARS1, MEGF9, TMX2-CTNND1, ANKRD11, DCTPP1, SASH1, LATS1, TMEM218, ZNF780B, SAFB, ENSG00000228293, ENSG00000203761, SLC44A1, ENSG00000111850, TMEM260, MIR4512, ENKD1, TSC2, HS3ST3B1, TMPPE, ERVE-5, CHTF8, GPATCH8, VILL
